familial combined hyperlipidemia
Caenorhabditis elegans, Alliance of Genome Resources disease annotations

A type of familial lipid metabolism disorder characterized by a variable pattern of elevated plasma CHOLESTEROL and/or TRIGLYCERIDES. Multiple genes on different chromosomes may be involved, such as the major late transcription factor (UPSTREAM STIMULATORY FACTORS) on CHROMOSOME 1.

Identifier: DOID:13809
Synonyms: familial combined hyperlipidemias; familial multiple lipoprotein-type hyperlipidemia; FCHL; hyperbetalipoproteinemia with prebetalipoproteinemia; HYPERLIPIDEMIA, FAMILIAL COMBINED, LPL RELATED; mixed hyperlipidaemia
Parent terms: is a familial hyperlipidemia
Evidence codes: IEA electronic annotation

Associated genes (10):
- add-1 (Adducin-related protein 1;Class II aldolase/adducin N-terminal domain-containing protein): implicated via orthology, IEA based on ADD1 (Hsa)
- add-2 (Adducin-related protein 2;Class II aldolase/adducin N-terminal domain-containing protein): implicated via orthology, IEA based on ADD1 (Hsa)
- nhr-35 (Nuclear hormone receptor family member nhr-35): implicated via orthology, IEA based on HNF4A (Hsa)
- nhr-49 (NR LBD domain-containing protein;Nuclear hormone receptor family member nhr-49): implicated via orthology, IEA based on HNF4A (Hsa)
- nhr-64 (Nuclear hormone receptor family member nhr-64): implicated via orthology, IEA based on HNF4A (Hsa)
- nhr-69 (Nuclear hormone receptor family member nhr-69): implicated via orthology, IEA based on HNF4A (Hsa)
- srp-2 (Serpin domain-containing protein): marker via orthology, IEA based on SERPINE1 (Hsa)
- srp-8 (Serpin domain-containing protein): marker via orthology, IEA based on SERPINE1 (Hsa)
- tol-1 (TIR domain-containing protein): marker via orthology, IEA based on Tlr4 (Rno)
- W01C8.5 (DM13 domain-containing protein): marker via orthology, IEA based on THBD (Hsa)
